vitamin K deficiency bleeding
Rattus norvegicus, Alliance of Genome Resources disease annotations

A nutritional deficiency disease that is characterized by easy bleeding due to an inability to form blood clots caused by vitamin K deficiency, occurs most commonly in newborns, and has material basis in deficiency of vitamin K secondary to liver prematurity, lack of vitamin K in a breastmilk diet, largely sterile gut, malabsorption, diarrhea, chronic illness, menorrhagia, chronic kidney disease, and some medications.

Identifier: DOID:11249
Synonyms: deficiency of vitamin K; hemorrhagic disease of newborn; newborn hemorrhagic disease; newborn hemorrhagic diseases; vitamin K deficiencies; vitamin K deficiency
Parent terms: is a hemorrhagic disease; is a Infant, Newborn, Diseases; is a Infant Nutrition Disorders; is a Avitaminosis
Evidence codes: IEA electronic annotation

Associated genes (2):
- Bglap (bone gamma-carboxyglutamate protein): implicated via orthology, IEA based on BGLAP (Hsa)
- Ggcx (gamma-glutamyl carboxylase): implicated via orthology, IEA based on GGCX (Hsa)
